Organism: Homo sapiens
Source: miEAA, GO Annotations indirect mature

microRNAs (2):
- hsa-miR-335-5p
- hsa-miR-484

microRNA set: cellular response to norepinephrine stimulus (GO:0071874)
